Organism: Saccharomyces cerevisiae S288C
Source: Gene Ontology annotations
Aspect: cellular component
Evidence codes: IBA biological aspect of ancestor; IDA direct assay; IEA electronic annotation

Genes annotated directly (6):
- BIM1 (microtubule-binding protein BIM1): is active in, IBA | located in, IDA PMID:10352017; IEA
- BIR1 (survivin): is active in, IBA | located in, IDA PMID:16381814
- SLK19 (Slk19p): located in, IDA PMID:10427094
- SLI15 (Sli15p): located in, IDA PMID:12566427
- CBF2 (Cbf2p): located in, IDA PMID:12566427
- IPL1 (aurora kinase): is active in, IBA | located in, IDA PMID:12566427; IEA

Further genes annotated to more specific terms (5):
- ASE1 (Ase1p)
- CIN8 (kinesin motor protein CIN8)
- DAD2 (Dad2p)
- KIP3 (tubulin-dependent ATPase KIP3)
- STU1 (Stu1p)

GO term: spindle midzone
The area in the center of the spindle where the spindle microtubules from opposite poles overlap.
Identifier: GO:0051233
Synonyms: central spindle; spindle equator
Parent terms: is a cellular anatomical structure; part of spindle
Child terms with annotated genes: mitotic spindle midzone (5)
